Organism: Danio rerio
Source: Alliance of Genome Resources disease annotations
Evidence codes: IEA electronic annotation

Associated genes (1):
- copg2 (coat protein complex I subunit gamma 2): implicated via orthology, IEA based on Copg1 (Mmu)

Further genes annotated to more specific terms (86):
ada, ada2b, ak2, arpc1b, bach2a, bach2b, bcl10, bcl11ba, bcl11bb, card11, carmil2, cd40, cd40lg, ciita, coro1a, ctnnbl1, ctps1a, ctps1b, dclre1c, dock2, fermt3a, fermt3b, foxn1, gins1, hyou1,
ikbkb, ikbkg, il21r.1, il21r.2, il2rga, il2rgb, il7r, irf8, itgb2, ivns1abpa, ivns1abpb, jak3, lck, lig4, magt1, malt1, map3k14a, msna, msnb, mthfd1a, mthfd1b, nckap1l, nhej1, orai1a, orai1b,
pgm3, pik3cd, pik3r1, pnp4a, pnp4b, pnp5a, pnp5b, pnp6, pold1, pold3, prkdc, psmb10, psmb13a, psmb7, ptprc, rac2, rag1, rag2, rasgrp2, relb, rfx5, rfxank, rfxap, stim1a, stim1b,
tap1, tap2a, tap2c, tap2t, tapbp.1, tapbp.2, tfr1a, tfr1b, tlr8a, tlr8b, zap70

Disease: combined immunodeficiency
A primary immunodeficiency disease that involves multiple components of the immune system.
Identifier: DOID:0111962
Parent terms: is a primary immunodeficiency disease
Child terms with annotated genes: combined immunodeficiency and megaloblastic anemia with or without hyperhomocysteinemia (2); B cell and dendritic cell deficiency (1); T cell, B cell, and NK cell deficiency (3); monocyte, dendritic cell, and NK cell deficiency (1); immunodeficiency 12 (1); immunodeficiency 55 (1); immunodeficiency 50 (2); immunodeficiency 33 (1); immunodeficiency 71 (1); immunodeficiency 72 (1); immunodeficiency 73b with defective neutrophil chemotaxis and lymphopenia (1); immunodeficiency 73c with defective neutrophil chemotaxis and hypogammaglobulinemia (1); immunodeficiency 73a with defective neutrophil chemotaxis and leukocytosis (1); combined cellular and humoral immune defects with granulomas (2); severe combined immunodeficiency (40); combined T cell and B cell immunodeficiency (36)
